# protein-folding chaperone binding

Organism: Drosophila melanogaster
Source: Gene Ontology annotations
Aspect: molecular function
Evidence codes: IBA biological aspect of ancestor; IDA direct assay; IEA electronic annotation; IPI physical interaction; ISS sequence or structural similarity; NAS non-traceable author statement

Binding to a chaperone protein, a class of proteins that bind to nascent or unfolded polypeptides and ensure correct folding or transport.

Genes annotated directly (13):
- Cdc37 (Cell division cycle 37): enables, NAS PMID:8020093
- CG11779 (uncharacterized protein): enables, IEA; ISS; IBA
- Dnaaf6 (Dynein axonemal assembly factor 6): enables, IEA; ISS
- Fic (Fic domain-containing protein): enables, IDA PMID:25395623; IDA PMID:29089387
- HIP (Hsc/Hsp70-interacting protein): enables, ISS
- HIP-R (Hsc/Hsp70-interacting protein related): enables, ISS
- Hsc70-4 (Heat shock protein 70 cognate 4): enables, IDA PMID:14550797
- jdp (jdp): enables, ISS
- Mlf (Myelodysplasia/myeloid leukemia factor): enables, IPI with DnaJ-1 PMID:28742844
- ph-d (polyhomeotic distal): enables, IDA PMID:14550797
- ph-p (polyhomeotic proximal): enables, IDA PMID:14550797
- Sgt1 (suppressor-of-G2-allele-of-skp1): enables, IEA; ISS
- stv (starvin): enables, IEA; IBA

Genes annotated directly: enables, IBA (21):
- Droj2 (DnaJ-like-2)
- p23 (p23)
- CG8476 (uncharacterized protein)
- CG11267 (uncharacterized protein)
- Hsp60C (Heat shock protein 60C)
- Pfdn6 (Prefoldin 6)
- CG3764 (uncharacterized protein)
- mrj (mrj)
- DnaJ-1 (DnaJ-like-1)
- CG2887 (uncharacterized protein)
- P58IPK (P58IPK)
- Hsp60B (Heat shock protein 60B)
- CG12020 (uncharacterized protein)
- CG5001 (uncharacterized protein)
- wbl (windbeutel)
- DnaJ-H (DnaJ homolog)
- CG9920 (uncharacterized protein)
- CG7215 (uncharacterized protein)
- Hsp60A (Heat shock protein 60A)
- STUB1 (STIP1 homology and U-box containing protein 1)
- Hsp60D (Heat shock protein 60D)

Genes annotated directly: enables, IEA (4):
CG1416 CG7945 Hsc20 Roe1

Further genes annotated to more specific terms (11):
CG17349, spag, CG15120, CG13926, Su(var)205, Dpit47, CG30156, CG8206, CG12379, CG3061, CG10565

Identifier: GO:0051087
Synonyms: chaperone protein binding
Parent terms: is a protein binding
Child terms with annotated genes: Hsp70 protein binding (18)
